Aggrecanase (ADAMTS5)
Therapeutic Target Database, clinical trial target

Gene: ADAMTS5
Synonyms: Aggrecanase-2; ADMP-2; ADAMTS5; ADAMTS-5; ADAM-TS5; ADAM-TS 5; ADAM-TS 11; A disintegrin and metalloproteinase with thrombospondinmotifs 5
Class: Peptidase
EC number: EC 3.4.24.-
Function: Cleaves aggrecan, a cartilage proteoglycan, and may be involved in its turnover. May play an important role in the destruction of aggrecan in arthritic diseases. May play a role in proteolytic processing mostly during the peri-implantation period.

Drugs by highest clinical status
Phase 1: AGG-523 (inhibitor)
Terminated: SC-44463 (inhibitor)
Investigative: PMID21536437C15c (inhibitor); CR-5259 (inhibitor)
